Gene set: MOLT-4_cell (part 1 of 2)
Species: Homo sapiens
Database: Enrichr library Jensen TISSUES
Set type: genes or proteins expressed in a tissue or cell type
Resource: http://tissues.jensenlab.org/

Genes (4430):
61E3, A1CF, AACS, AADAT, AAMDC, AAR2, AARS1, AARS2, AASDHPPT, AATF, ABCA13, ABCA5, ABCB7, ABCC1, ABCC5, ABCD3, ABCE1, ABCF1, ABCF2, ABCG1, ABHD1, ABHD14B, ABHD17A, ABHD18, ABHD3,
ABI3BP, ABITRAM, ABL1, ABRACL, ABTB1, AC115618, ACAA1, ACACA, ACADM, ACADS, ACADVL, ACAP1, ACAT1, ACAT2, ACIN1, ACLY, ACO1, ACOT13, ACOT8, ACP1, ACSL3, ACTN1, ACTR10, ACTR1A, ACTR1B,
ACTR2, ACTR3, ACVR1B, ACYP1, ACYP2, ADA, ADAM10, ADAM32, ADAMTS15, ADAMTS18, ADAMTS19, ADAMTS3, ADAMTSL3, ADAMTSL4, ADAR, ADCK2, ADCK5, ADCY3, ADCY5, ADD1, ADD3, ADGRG1, ADH4, ADH5, ADIPOR1,
ADIPOR2, ADK, ADNP, ADO, ADPGK, ADRA2C, ADRM1, ADSL, AEBP1, AEBP2, AEN, AFF1, AFF4, AFG2A, AFTPH, AGAP3, AGBL5, AGL, AGO2, AGPAT1, AGPAT3, AGPAT5, AGR3, AGXT2, AHCTF1,
AHCY, AHCYL1, AHI1, AHSA1, AHSA2P, AIG1, AIMP1, AIP, AK2, AK5, AK7, AKAP11, AKAP17A, AKAP8, AKAP8L, AKIP1, AKIRIN2, AKR1A1, AKR1B1, AKR1E2, AKR7A2, AKT1, AKTIP, ALAS1, ALDH18A1,
ALDH1A2, ALDH9A1, ALDOC, ALG5, ALK, ALKBH5, ALS2CL, AMD1, AMMECR1, AMN, AMPD2, AMZ2, ANAPC1, ANAPC10, ANAPC11, ANAPC13, ANAPC15, ANAPC5, ANAPC7, ANGEL1, ANKAR, ANKHD1, ANKRD10, ANKRD11, ANKRD13C,
ANKRD16, ANKRD17, ANKRD20A1, ANKRD24, ANKRD30B, ANKRD31, ANKRD35, ANKRD42, ANKRD49, ANKS1A, ANO8, ANP32A, ANP32B, ANP32E, ANXA1, ANXA11, ANXA5, ANXA6, ANXA7, AP1B1, AP1G2, AP1S3, AP2A1, AP2B1, AP2M1,
AP2S1, AP3B1, AP3D1, AP3S1, AP5M1, APBA2, APC2, APEH, APEX1, API5, APIP, APMAP, APOD, APOL1, APOL2, APOO, APRT, AQP3, AQR, ARCN1, ARF1, ARF3, ARF4, ARF5, ARFGAP1,
ARFGAP3, ARFGEF1, ARFGEF3, ARFIP2, ARFRP1, ARGLU1, ARHGAP1, ARHGAP10, ARHGAP15, ARHGAP17, ARHGAP18, ARHGAP21, ARHGAP22, ARHGAP33, ARHGAP35, ARHGAP4, ARHGAP42, ARHGAP45, ARHGDIB, ARHGEF1, ARHGEF10, ARHGEF10L, ARHGEF18, ARHGEF2, ARHGEF25,
ARHGEF4, ARHGEF6, ARID1A, ARID2, ARID5A, ARID5B, ARK2C, ARK2N, ARL13A, ARL2BP, ARL3, ARL4C, ARL5A, ARL6IP1, ARL6IP4, ARL6IP5, ARL8B, ARMC1, ARMC10, ARMC6, ARMCX6, ARPC1A, ARPC2, ARPC3, ARPC4,
ARPC5, ARPP19, ARRB2, ARRDC1, ARRDC1-AS1, ARSG, ARSK, ARTN, ARV1, ARVCF, AS3MT, ASAH1, ASAP2, ASAP3, ASB8, ASF1A, ASF1B, ASH2L, ASIC4, ASL, ASMTL, ASNS, ASPM, ASRGL1, ASS1,
ASXL1, ASXL2, ATAD2, ATAT1, ATF4, ATF5, ATG101, ATG12, ATG13, ATG2A, ATG3, ATG4D, ATIC, ATOH8, ATOSA, ATOX1, ATP11B, ATP13A1, ATP13A3, ATP13A4, ATP1A1-AS1, ATP1B3, ATP2A2, ATP2A3, ATP2B4,
ATP5F1A, ATP5F1B, ATP5F1D, ATP5F1E, ATP5IF1, ATP5MC2, ATP5MC3, ATP5MF, ATP5MG, ATP5MJ, ATP5MK, ATP5PB, ATP5PD, ATP5PF, ATP5PO, ATP6AP1, ATP6AP2, ATP6V0B, ATP6V0C, ATP6V0D1, ATP6V0E1, ATP6V1A, ATP6V1B2, ATP6V1D, ATP6V1F,
ATP6V1G1, ATP6V1H, ATP8A2, ATP8B4, ATPAF1, ATR, ATRAID, ATRNL1, ATRX, ATXN10, ATXN2L, AUP1, AURKA, AURKB, AVPI1, AWAT1, AZGP1, AZIN1, B2M, B3GLCT, B3GNT4, B4GALT1, B4GALT4, B4GALT5, BABAM1,
BAG1, BAG6, BAHCC1, BAIAP2, BANF1, BAP1, BARD1, BAZ1A, BAZ1B, BAZ2A, BBLN, BBS1, BBS2, BBX, BCAP31, BCAS2, BCAT2, BCCIP, BCL11A, BCL11B, BCL2L1, BCL7A, BCL7B, BCL7C, BCLAF1,
BCOR, BCR, BDH2, BECN1, BEND5, BEX1, BEX3, BEX4, BICRA, BID, BIRC2, BIRC5, BIRC6, BIVM, BLCAP, BLM, BLMH, BLOC1S1, BLOC1S6, BLTP2, BLTP3B, BMI1, BMP6, BMS1, BNC2,
BNIP2, BNIP3L, BOK, BPHL, BPTF, BRCA1, BRD2, BRD3, BRD4, BRD7, BRD8, BRD9, BRI3, BRMS1L, BROX, BRPF1, BRWD3, BSDC1, BSG, BTAF1, BTBD1, BTBD3, BTBD6, BTF3L4, BTG1,
BTG2, BTG3, BTN3A1, BTN3A3, BTNL3, BUB1, BUB1B, BUB3, BUD23, BUD31, BZW1, BZW2, C11ORF48, C11orf58, C11orf68, C12orf57, C12orf76, C14orf39, C15orf61, C16orf78, C19orf48P, C19orf53, C1D, C1orf122, C1orf174,
C1orf198, C1orf35, C1orf52, C1orf56, C1orf87, C1QBP, C1QTNF6, C22orf39, C2CD5, C2orf69, C3orf18, C5orf15, C5orf24, C6orf62, C8orf33, C9orf78, C9orf85, CA14, CAB39, CABIN1, CACYBP, CAD, CAGE1, CALCOCO1, CALCOCO2,
CALM1, CALM2, CALM3, CALR, CALU, CAMK2G, CAMK2N2, CAMKK2, CAMLG, CAMTA1, CAND1, CANT1, CANX, CAP1, CAPG, CAPN1, CAPN12, CAPNS1, CAPRIN1, CAPRIN2, CAPS2, CAPZA1, CAPZA2, CAPZB, CARHSP1,
CARM1, CARMIL2, CARMIL3, CARS1, CASC3, CASD1, CASK, CASP3, CASP6, CASP8, CASP9, CAT, CBFB, CBR1, CBX1, CBX2, CBX3, CBX5, CBX6, CCAR1, CCDC110, CCDC117, CCDC120, CCDC148, CCDC157,
CCDC18, CCDC186, CCDC25, CCDC28A, CCDC28B, CCDC47, CCDC59, CCDC62, CCDC71, CCDC73, CCDC8, CCDC83, CCDC85A, CCDC85B, CCDC90B, CCDC92, CCER1, CCM2, CCNB1, CCNB1IP1, CCNB2, CCNC, CCND3, CCNDBP1, CCNE1,
CCNF, CCNG1, CCNG2, CCNH, CCNI, CCNL1, CCNP, CCNY, CCR9, CCS, CCT2, CCT3, CCT4, CCT5, CCT6A, CCT7, CCT8, CD109, CD164, CD1A, CD1B, CD1C, CD1E, CD2, CD247,
CD2AP, CD2BP2, CD320, CD38, CD3D, CD3E, CD3G, CD46, CD47, CD48, CD53, CD59, CD6, CD63, CD69, CD81, CD83, CD99, CD99L2, CDAN1, CDC123, CDC14B, CDC16, CDC23, CDC25A,
CDC25B, CDC40, CDC42, CDC42BPA, CDC42SE2, CDC45, CDC7, CDCA4, CDCA5, CDCA7, CDCA7L, CDCA8, CDH2, CDHR3, CDIPT, CDK1, CDK10, CDK11A, CDK2, CDK2AP1, CDK2AP2, CDK4, CDK5, CDK5RAP1, CDK5RAP3,
CDKN1A, CDKN1B, CDKN2C, CDKN3, CDRT15, CDS2, CDT1, CDV3, CEACAM19, CEBPB, CEBPZ, CELF1, CELF2, CELF3, CELF4, CENPB, CENPBD1P, CENPC, CENPE, CENPF, CENPH, CENPK, CENPL, CENPM, CENPN,
CENPS-CORT, CENPU, CENPV, CEP128, CEP170, CEP19, CEP20, CEP350, CEP55, CEP57, CEP57L1, CEP85L, CEPT1, CERKL, CERS6, CES2, CETN3, CFAP20, CFAP298, CFAP300, CFAP36, CFAP410, CFAP43, CFAP45, CFAP58,
CFAP97D1, CFB, CFDP1, CGAS, CHAC2, CHAF1A, CHAMP1, CHCHD3, CHCHD7, CHCT1, CHD1, CHD1L, CHD4, CHD8, CHEK1, CHERP, CHI3L2, CHID1, CHLSN, CHMP1A, CHMP2B, CHMP4A, CHMP4B, CHMP5, CHMP7,
CHORDC1, CHP1, CHPF, CHPT1, CHRDL1, CHRNB2, CHST2, CHST9, CHTF18, CHTOP, CHUK, CHURC1-FNTB, CIAO2A, CIAO2B, CIAPIN1, CIC, CIDEB, CIMIP2A, CIMIP2C, CIRBP, CISD1, CIT, CIZ1, CKAP2, CKAP4,
CKAP5, CKLF, CKS1B, CKS2, CLASRP, CLCN7, CLDN15, CLEC18C, CLEC2B, CLEC4F, CLGN, CLIC1, CLIC4, CLINT1, CLIP3, CLK2, CLK3, CLNK, CLNS1A, CLPP, CLSTN1, CLTA, CLTC, CLTRN, CLUH,
CMC2, CMC4, CMPK1, CMPK2, CMSS1, CMTM6, CMTR1, CNBP, CNDP2, CNGB3, CNIH1, CNIH4, CNOT1, CNOT2, CNOT3, CNOT6, CNOT7, CNOT8, CNOT9, CNP, CNPY2, CNPY3, CNPY4, CNST, CNTN4,
CNTNAP1, CNTRL, COA4, COASY, COG1, COG6, COG8, COL11A2, COL16A1, COL24A1, COL27A1, COL28A1, COLGALT1, COMMD2, COMMD3, COMMD4, COMMD7, COMMD8, COMP, COMT, COPA, COPB1, COPB2, COPE, COPG1,
COPRS, COPS2, COPS3, COPS4, COPS5, COPS6, COPS8, COPS9, COPZ1, COQ5, COQ9, CORO1A, CORO7-PAM16, COTL1, COX11, COX14, COX17, COX4I1, COX5A, COX5B, COX6A1, COX6B1, COX6C, COX7A2, COX7A2L,
COX7B, COX7C, COX8A, COXFA4, CPAP, CPN2, CPNE1, CPNE3, CPSF2, CPSF3, CPSF6, CPSF7, CPT1A, CPT1B, CRABP1, CRACDL, CRAT, CRBN, CRCP, CREB3L1, CREB3L2, CREB3L3, CRELD2, CRIP1, CRLF3,
CRMP1, CROT, CRTAC1, CRTC3, CRY1, CRY2, CS, CSDE1, CSE1L, CSF1R, CSGALNACT2, CSK, CSMD3, CSNK1A1, CSNK1D, CSNK1E, CSNK1G2, CSNK2A1, CSNK2B, CSPP1, CSRNP1, CSRP1, CSTB, CSTF2, CSTF3,
CSTPP1, CTBP1, CTCF, CTDNEP1, CTDSP1, CTDSP2, CTNNA1, CTNNAL1, CTNNB1, CTNNBL1, CTPS1, CTR9, CTSB, CTSC, CTSD, CTSH, CTSL, CUBN, CUEDC2, CUL1, CUL3, CUL4A, CUL5, CUTA, CUX1,
CWC22, CXCR4, CXXC1, CYB561D1, CYB5B, CYB5R3, CYBA, CYBC1, CYC1, CYCS, CYFIP2, CYGB, CYP2A13, CYP2A7, CYP4F12, CYP51A1, CYRIB, CYSLTR2, CYSTM1, CYTH1, CYTH2, CZIB, DAB1, DACH1, DAD1,
DAG1, DALRD3, DAP, DAP3, DARS1, DAW1, DAZAP1, DAZAP2, DBF4, DCAF4L1, DCAF7, DCBLD1, DCDC2, DCK, DCLK3, DCP2, DCTN1, DCTN2, DCTN3, DCTN5, DCTN6, DCTPP1, DCUN1D1, DCXR, DDAH2,
DDB1, DDB2, DDHD1, DDHD2, DDIT3, DDIT4, DDOST, DDR1, DDRGK1, DDX1, DDX11, DDX17, DDX18, DDX19B, DDX21, DDX23, DDX24, DDX39A, DDX3X, DDX3Y, DDX41, DDX42, DDX46, DDX47, DDX49,
DDX5, DDX50, DDX53, DDX54, DDX55, DDX56, DDX59, DECR1, DECR2, DEF6, DEK, DELE1, DENND10, DENND2D, DENND4B, DENND5A, DENR, DERA, DERL2, DESI2, DEUP1, DFFA, DGAT2L6, DGCR2, DGCR6,
DGKA, DGKD, DGKE, DGUOK, DHCR24, DHCR7, DHFR, DHFR2, DHRS1, DHRS3, DHRS4, DHRS7, DHRSX, DHX15, DHX16, DHX30, DHX32, DHX36, DHX40, DHX9, DIAPH1, DICER1, DIDO1, DIRC1, DKC1,
DLD, DLGAP5, DMGDH, DMKN, DMRT2, DMRTB1, DMTN, DNAAF5, DNAH17, DNAH6, DNAI3, DNAJA1, DNAJA3, DNAJB1, DNAJB6, DNAJC2, DNAJC4, DNAJC8, DNASE1, DNM1, DNMBP, DNMT1, DNTT, DNTTIP1, DNTTIP2,
DOCK11, DOCK2, DOCK3, DOCK5, DOCK7, DOHH, DOK1, DONSON, DPF2, DPH1, DPM1, DPM3, DPP10, DPP7, DPP8, DPP9, DPY19L4, DPY30, DPYSL2, DR1, DRAM2, DRAP1, DRC1, DRC2, DRC4,
DRG1, DRG2, DSCC1, DSCR4, DSEL, DSG2, DSTN, DTD2, DTL, DTNBP1, DTX4, DUOX2, DUS1L, DUS2, DUSP14, DUSP22, DUSP26, DUT, DVL1, DVL3, DXO, DYDC1, DYDC2, DYNC1H1, DYNC1I2,
DYNC1LI2, DYNC2I2, DYNLL1, DYNLRB1, DYNLT2, DYRK1A, E2F3, E2F8, E7EQL1, EAF1, EAPP, EBAG9, EBP, EBPL, ECE1, ECH1, ECHS1, ECI2, ECM2, ECSIT, EDC4, EDEM1, EDF1, EDIL3, EDRF1,
EEF1B2, EEF1D, EEF1E1, EEF2, EEIG1, EFCAB13, EFCAB14, EFHD2, EFR3A, EFTUD2, EGFL8, EGFLAM, EGR4, EHD4, EHMT2, EI24, EIF1, EIF1AX, EIF1B, EIF2AK1, EIF2AK2, EIF2AK4, EIF2B1, EIF2B2, EIF2B5,
EIF2S1, EIF2S2, EIF2S3B, EIF3A, EIF3B, EIF3CL, EIF3D, EIF3E, EIF3F, EIF3G, EIF3H, EIF3I, EIF3K, EIF3L, EIF3M, EIF4A1, EIF4A2, EIF4A3, EIF4B, EIF4E, EIF4E2, EIF4EBP1, EIF4EBP2, EIF4G1, EIF4G2,
EIF4H, EIF5, EIF5A, EIF5B, EIF6, ELAC2, ELAVL1, ELAVL3, ELMOD2, ELMOD3, ELOB, ELOC, ELOF1, ELOVL1, ELOVL5, ELP1, ELP3, ELP5, EMC3, EMC7, EML4, EML6, ENDOG, ENO1, ENO2,
ENOPH1, ENOSF1, ENSA, ENTPD4, ENTR1, ENTREP3, ENY2, EOLA1, EOMES, EPB41L2, EPB41L5, EPHB3, EPHB4, EPM2AIP1, EPRS1, EPS15, ERAL1, ERAP1, ERAP2, ERBIN, ERCC1, ERCC3, ERCC5, ERG28, ERGIC1,
ERGIC3, ERH, ERI1, ERLEC1, ERP29, ERP44, ERV3-1, ESCO2, ESD, ESPL1, ESPN, ESRRA, ESYT1, ESYT2, ETF1, ETFA, ETFB, ETFRF1, ETHE1, ETV3, ETV7, EVA1A, EVI2A, EVL, EVPL,
EWSR1, EXOC1, EXOC3, EXOC3L2, EXOC4, EXOC7, EXOSC3, EXOSC7, EXOSC8, EXOSC9, EZH1, EZH2, EZR, F8A1, F8A2, FABP5, FADS1, FADS2, FAF2, FAH, FAHD2B, FAM107B, FAM111A, FAM111B, FAM117A,
FAM120A, FAM133A, FAM149B1, FAM153B, FAM156A, FAM162B, FAM171A1, FAM174A, FAM184A, FAM193B, FAM216A, FAM229B, FAM32A, FAM3D, FAM50A, FAM53B, FAM53C, FAM81B, FAM89B, FAM8A1, FANCG, FANCI, FANCL, FANK1, FARSA,
FARSB, FASN, FASTK, FASTKD1, FAT1, FAT4, FAU, FBH1, FBL, FBRS, FBXL12, FBXL14, FBXL3, FBXL5, FBXL7, FBXO16, FBXO25, FBXO34, FBXO5, FBXO7, FBXO8, FBXO9, FBXW11, FBXW2, FBXW8,
FBXW9, FDFT1, FDPS, FDX1, FEM1C, FEN1, FERD3L, FEZ2, FGD1, FGFR1, FHIT, FHL1, FIBP, FIP1L1, FKBP15, FKBP1A, FKBP1C, FKBP2, FKBP3, FKBP4, FKBP8, FLII, FLNA, FLOT2, FLYWCH2,
FMN1, FMNL1, FMOD, FMR1, FNBP1, FNBP1L, FNBP4, FNTA, FOLR2, FOXA3, FOXJ1, FOXJ2, FOXJ3, FOXK2, FOXN3, FOXO1, FOXO4, FOXP1, FRA10AC1, FRG1, FRMD5, FRYL, FSCB, FSCN1, FSD1L,
FSTL1, FSTL5, FTH1, FTO, FTSJ1, FTSJ3, FUBP1, FUBP3, FUNDC1, FURIN, FUS, FUT3, FUT7, FUT8, FUZ, FXR1, FXR2, FXYD2, FXYD3, FXYD6, FYB1, FYN, FYRD1, FZD6, G3BP1,
G3BP2, G6PD, GAB3, GAB4, GABARAP, GABARAPL2, GABARAPL3, GABPB2, GABRR2, GADD45A, GADD45GIP1, GAK, GALNT11, GALNT18, GALNT2, GALNT6, GALNTL5, GALNTL6, GAMT, GANAB, GAPVD1, GAR1, GAREM2, GARS1, GART,
GAS2, GAS7, GATA3, GATAD2B, GATD3, GBE1, GBP4, GCH1, GCN1, GCOM1, GCSH, GDE1, GDF11, GDI1, GDI2, GDPD1, GDPD2, GEMIN5, GET1, GET3, GET4, GFI1, GFOD1, GGA1, GGACT,
GGCT, GGH, GGNBP2, GGPS1, GH2, GHITM, GID8, GIGYF2, GIMAP7, GINM1, GINS1, GINS2, GIPC1, GIT1, GKAP1, GLB1, GLDN, GLG1, GLI3, GLMP, GLO1, GLOD4, GLP1R, GLRX, GLRX2,
GLRX5, GLS2, GLT1D1, GLT8D1, GLUD2, GLUL, GMCL1, GMDS, GMFB, GMFG, GMNN, GMPS, GNA14, GNA15, GNAI2, GNAI3, GNAQ, GNB1, GNE, GNG5, GNG5B, GNL1, GNL2, GNL3, GNPAT,
GNPDA1, GNPTAB, GNPTG, GOLGA3, GOLGA7, GOLM2, GOLPH3, GON7, GORASP2, GOT1, GOT2, GPAT4, GPBP1, GPBP1L1, GPC5, GPI, GPN1, GPN3, GPR153, GPR27, GPS1, GPX1, GPX3, GPX4, GRAMD2A,
GRAMD4, GRB2, GRB7, GRHPR, GRINA, GRIPAP1, GRK6, GRM4, GRN, GRPEL2, GRSF1, GRTP1, GSE1, GSK3A, GSPT1, GSS, GSTK1, GSTM3, GSTO1, GSTP1, GSTZ1, GTF2A2, GTF2E2, GTF2F1, GTF2H5,
GTF2I, GTF3C1, GTF3C2, GTPBP4, GTSE1, GTSF1L, GUCA2A, GUCD1, GUCY1A1, GUK1, GUSB, GYPC, H1-0, H1-10, H1-8, H2AC21, H2AC25, H2AX, H2AZ1, H2AZ2, H2BC26, H2BW2, H3-3A, H3-3B, H3-5,
H3BLX2, H4C3, H4C9, HACD1, HACD2, HADH, HADHA, HADHB, HAGH, HAGHL, HAT1, HAUS4, HAX1, HBS1L, HCFC1, HCFC1R1, HCLS1, HDAC1, HDAC2, HDAC3, HDAC6, HDAC7, HDAC8, HDDC2, HDGFL1,
HDGFL3, HDHD5, HDLBP, HEATR5A, HEBP2, HECA, HECTD1, HELLS, HELQ, HEMGN, HENMT1, HERC4, HERC5, HERPUD1, HES1, HEXB, HEXIM1, HGS, HGSNAT, HIF1A, HIGD1A, HILPDA, HINT1, HIPK1, HJURP,
HK1, HLA-DMB, HLA-E, HLA-F, HLCS, HLTF, HMCES, HMG20A, HMGA1, HMGB2, HMGB3, HMGCL, HMGCR, HMGCS1, HMGN1, HMGN3, HMGN4, HMGXB4, HMMR, HMOX2, HMX1, HMX3, HNRNPA0, HNRNPA1, HNRNPA2B1,
HNRNPA3, HNRNPAB, HNRNPC, HNRNPD, HNRNPDL, HNRNPF, HNRNPH1, HNRNPH2, HNRNPH3, HNRNPK, HNRNPL, HNRNPM, HNRNPR, HNRNPU, HNRNPUL1, HNRNPUL2, HOMER1, HORMAD1, HOXC13, HP1BP3, HPCAL1, HPF1, HPRT1, HPS6, HRAS,
HRNR, HS3ST2, HS6ST2, HSBP1, HSD17B11, HSD17B12, HSD17B4, HSF4, HSP90AA1, HSP90AB1, HSP90B1, HSPA12B, HSPA14, HSPA1B, HSPA4, HSPA5, HSPA8, HSPA9, HSPBP1, HSPD1, HSPE1, HSPH1, HTATSF1, HTR6, HUWE1,
HYOU1, IARS1, IARS2, ICAM1, ICAM2, ICAM3, ICE1, ICE2, IDH1, IDH2, IDH3B, IER2, IER3IP1, IER5, IFFO1, IFI16, IFI30, IFI35, IFITM1, IFNGR2, IFNK, IFRD1, IFT52, IFT80, IGBP1,
IGFBP2, IGFLR1, IGSF5, IGSF9, IK, IKZF1, IL10RB, IL17RA, IL17RE, IL18BP, IL22RA2, IL2RG, IL32, IL4I1, ILF3, ILK, IMMP2L, IMMT, IMP3, IMP4, IMPA1, INO80B, INPP5E, INSIG1, INTS10,
INTS12, INTS3, INTS8, IPO13, IPO4, IPO5, IPO7, IPO9, IQCB1, IQCC, IQGAP1, IQGAP3, IQSEC2, IRAG2, IRAK1, IRAK1BP1, IRF1, IRF2BP1, IRF2BPL, IRF3, IRX3, ISCU, ISG15, ISL2, ISY1,
ITGA4, ITGA5, ITGA9, ITGAE, ITGAL, ITGAV, ITGB1, ITGB2, ITGB3BP, ITIH2, ITIH5, ITK, ITM2A, ITM2B, ITM2C, ITPA, ITPK1, ITPRID2, IVNS1ABP, IWS1, JADE1, JAK1, JCAD, JOSD1, JPT1,
JPT2, JSRP1, JTB, JUNB, JUND, KANSL1L, KANSL2, KARS1, KAT2A, KAT6A, KAT8, KATNA1, KATNIP, KAZN, KBTBD11, KBTBD2, KCMF1, KCNA6, KCNAB2, KCNG4, KCNH3, KCNK1, KCNN4, KCNS1, KCNT2,
KCTD1, KCTD5, KCTD7, KCTD9, KDELR2, KDM1B, KDM2A, KDM3A, KDM3B, KDM4A, KDM4B, KDM5C, KEAP1, KGD4, KHDC4, KHDRBS1, KHDRBS2, KHSRP, KIAA0232, KIAA0319L, KIAA0930, KIAA1143, KIAA1586, KIAA1958, KIDINS220,
KIF11, KIF13A, KIF14, KIF15, KIF18B, KIF1C, KIF20A, KIF21A, KIF22, KIF23, KIF27, KIF2A, KIF2C, KIF4A, KIF5B, KIFBP, KIFC3, KIRREL2, KLC1, KLF10, KLF14, KLF16, KLF2, KLHDC2, KLHDC3,
KLHL23, KLHL38, KLHL9, KLK1, KLK9, KM-PA-2, KMT2E, KMT5C, KNTC1, KPNA2, KPNA3, KPNA6, KPNB1, KRAS, KRT10, KRTAP3-2, KRTAP4-2, KTN1, KYAT3, LACTB, LAGE3, LAMA1, LAMB4, LAMP1, LAMTOR1,
LAMTOR3, LAMTOR5, LANCL1, LAP3, LAPTM4A, LAPTM4B, LAPTM5, LARP1, LARP1B, LARP4, LARP7, LARS1, LAS1L, LASP1, LBR, LBX2, LCK, LCLAT1, LCMT1, LCN8, LCP1, LCP2, LDB2, LDHA, LDLR,
LDLRAD4, LEF1, LEMD2, LEMD3, LENG1, LENG8, LETM1, LETMD1, LGALS3BP, LGALS9, LHX8, LIF, LIG1, LILRA4, LIME1, LIMS1, LIMS2, LIMS4, LIN28B, LIN54, LIPA, LIPE, LIPI, LIPJ, LIPM,
LMAN2, LMBR1L, LMBRD1, LMNB1, LMNB2, LMNTD1, LMO2, LMOD3, LMTK1, LMTK3, LOC101060037, LONP1, LONP2, LOXL3, LPAR6, LPXN, LRCH4, LRIG1, LRP1, LRP10, LRP11, LRP8, LRPAP1, LRPPRC, LRR1,
LRRC37A2, LRRC37A3, LRRC39, LRRC40, LRRC47, LRRC4C, LRRC58, LRRC59, LRRC61, LRRC7, LRRC8A, LRRC8D, LRRCC1, LRRFIP1, LRRIQ1, LRRIQ3, LRRK2, LRSAM1, LSAMP, LSG1, LSM1, LSM12, LSM2, LSM3, LSM4,
LSM5, LSM6, LSM7, LSMEM2, LSP1, LSS, LTA4H, LTAP1, LTBR, LUC7L2, LUC7L3, LUZP1, LVRN, LYG1, LYPLA1, LYRM1, LYSMD1, LYSMD4, LZIC, LZTFL1, LZTR1, MAB21L4, MACF1, MACROD1, MACROH2A1,
MAD2L1, MAD2L2, MAEA, MAGED1, MAGED2, MAGEH1, MAGI3, MAGOH, MAIP1, MAK16, MAL, MAN2A2, MAN2B2, MANF, MAP10, MAP1A, MAP1LC3B, MAP1LC3B2, MAP2K2, MAP2K3, MAP2K5, MAP3K11, MAP4, MAP4K4, MAP7D1,
MAPK14, MAPK1IP1L, MAPK6, MAPK8IP3, MAPK9, MAPKAPK2, MAPKAPK3, MAPRE1, MAPRE2, MARCHF4, MARF1, MARK3, MARK4, MARS1, MARVELD3, MAST2, MAT2A, MAT2B, MATR3, MAX, MAZ, MBD1, MBD2, MBD3, MBD4,
MBNL1, MBNL2, MBOAT7, MBTPS1, MCAM, MCC, MCCC1, MCCD1, MCL1, MCM10, MCM2, MCM3, MCM4, MCM5, MCM6, MCM7, MCTP1, MCTS1, MCUB, MCUR1, MDH1, MDH2, ME2, MEA1, MEAF6,
MED10, MED13, MED13L, MED15, MED24, MED28, MED29, MED4, MEGF9, MELK, MEN1, MEPCE, METAP1, METAP2, METTL14, METTL15, METTL21A, METTL26, METTL3, METTL5, METTL9, MEX3C, MFAP1, MFAP4, MFGE8,
MFHAS1, MFN2, MFRP, MFSD2A, MGAT1, MGST1, MGST3, MIB1, MICB, MICOS13, MICU1, MICU2, MID1IP1, MIDN, MIEN1, MIF, MIIP, MIPOL1, MIS18A, MIS18BP1, MISO1, MISP, MITF, MKI67, MKNK1,
MKNK2, MKRN1, MKRN2, MLEC, MLF2, MLH1, MLX, MMADHC, MMD, MMGT1, MMP19, MMP24, MMP25, MMS19, MND1, MNMIP1, MNT, MOAP1, MOB1A, MOB4, MON1A, MORC2, MORF4L1, MORF4L2, MOSPD3,
MPC1, MPC2, MPHOSPH10, MPHOSPH6, MPIG6B, MPP1, MPPED1, MPV17, MPV17L2, MRC2, MRFAP1, MRFAP1L1, MRGBP, MROH2B, MRPL11, MRPL12, MRPL13, MRPL14, MRPL15, MRPL16, MRPL18, MRPL2, MRPL20, MRPL22, MRPL23,
MRPL24, MRPL28, MRPL3, MRPL33, MRPL37, MRPL39, MRPL4, MRPL40, MRPL41, MRPL42, MRPL45, MRPL47, MRPL48, MRPL50, MRPL52, MRPL53, MRPL57, MRPL9, MRPS10, MRPS11, MRPS15, MRPS18A, MRPS18B, MRPS23, MRPS25,
MRPS26, MRPS27, MRPS33, MRPS34, MRPS35, MRPS5, MRPS7, MRTFB, MSANTD3-TMEFF1, MSH2, MSH5, MSH6, MSL1, MSMO1, MSN, MSRB1, MSRB2, MT-ND6, MT3, MT4, MTA1, MTARC1, MTCH1, MTCH2, MTDH
